# hsa-miR-4690-3p

Organism: Homo sapiens
Source: Harmonizome dataset TargetScan Predicted Conserved microRNA Targets
Set type: microRNA
Association: target gene-microRNA associations predicted using conserved miRNA seed sequences
Measurement: association by computational motif search

Genes (321):
SP2, TNRC6A, HNRNPR, GLB1, STK32B, LOXL1, ZNF641, PDS5A, ZNF184, FAT3, ZNF281, AMT, OCLN, KDM6A, LYSMD1, FAM120AOS, TXNIP, RTN1, UTY, CNR1, MAP7, MZT1, RAB24, FAM76A, CDX2,
CERT1, SLC2A4, PTPRO, ZDHHC18, ENSA, KRT82, TESK1, SARM1, ACVRL1, PDE2A, PIK3IP1, TBC1D8B, DNAJB2, CHKB, GSTZ1, EFNA1, CDC42SE2, ATOSB, INHBB, MYPN, LRRC4, MORN4, ACTR1A, SNTA1, NCSTN,
PDZD4, TXLNA, EIF1AD, ORMDL3, RND2, UNC5C, GPBP1, RTF1, SP4, SYNPO, SERTAD2, N4BP3, SCUBE3, DDX6, MID1IP1, RARA, SHISA6, PTPN14, KSR2, MRC2, ANKFY1, ATPAF1, KIF6, NOS3, EPHA10,
GATAD2B, CALCRL, LARGE1, UBR1, GNPNAT1, STT3A, DLG3, LLGL2, INPP5B, AEBP2, HYOU1, SHISAL1, ERG28, UBE2G1, ARHGEF37, RAP1GDS1, ARL3, TSHZ3, NCMAP, SFXN3, BCAP29, TMEM127, EMILIN2, NMT1, LRP4,
ZNF410, GRIPAP1, SLC20A1, RAB22A, TRIQK, PRR14L, CALM1, CTCF, MYO18A, RAP1GAP, SLC7A14, E2F3, EMX1, EEIG1, SYS1, MAP2K4, MLEC, FNDC8, IQSEC2, SETD1A, WDR82, SUFU, RPL23A, ING3, SELENOV,
NAA50, TNRC6C, TTC14, ZCCHC3, DAAM2, PRDM4, KIAA0232, SEC14L2, MARCHF1, UBE3A, TPM3, LRRC41, CPSF6, TMEM26, AVPI1, FGFR1, PCNX3, B4GALT1, MPO, PPME1, CAMK1G, ARMH3, WNT2B, RAB31, BUB3,
RALGPS1, MMP2, ARL4C, KLF12, HACE1, NF2, DNAJB12, TRIM39, FLI1, KCND1, TRA2B, CTNNB1, TMPRSS13, DCAF7, BMP7, ZBTB44, ASB8, PELI3, ABCG4, EGLN2, SMG5, CHPF, GALNT1, GIT1, STIM1,
PFN1, SCN2B, NIT1, LIF, MRPS23, TMEM250, MAPK4, DNAJC14, PHTF2, SRF, PAFAH1B1, RANGAP1, PPFIA3, KPNA4, SAMD4B, ADRA2C, ZNF428, ADORA1, HDDC3, PEX5, CAMSAP3, TMEM229B, TGOLN2, SSR1, EGR3,
TGIF2, ST3GAL4, DGKI, TKFC, MMP9, RPH3AL, MXRA8, KIAA0408, ZDHHC8, EPHA7, EPB41L1, LYPD3, ADD2, SMG6, PHLDA3, FAM193B, SPECC1L, ZNF764, UNC13A, CTDNEP1, SLC22A7, FAM20B, MMP14, HIC1, KCTD2,
MAP1LC3A, SSPN, EML6, PEDS1, FZD2, HNRNPUL2, B3GAT3, SEC61A1, KDM6B, HIPK2, ZBTB18, CTDSPL2, ZNF276, THRAP3, ZNF512B, ZFAND5, AKAP6, ASIC4, STUB1, RARG, CRY2, SCAI, EXTL1, DNAJB5, MAFG,
FBXL16, RHOV, HSPG2, PAQR5, SEPTIN11, GSG1L, NPAS3, HIF1AN, SLC2A13, UBALD2, MARCKSL1, NOTCH3, KRT77, ARHGEF9, IRF4, ACP2, SYNGAP1, COL26A1, CD99L2, SHISA4, MYOG, KIAA0930, MBP, EXTL3, KMT2D,
PFKFB2, OSBP2, RBFOX3, SPRY4, MTURN, SLC26A9, LDB1, TANC2, MIDEAS, LRTOMT, CELSR3, RNF169, PEX19, SLC2A1, RELT, SLC25A22, MBD2, PTAFR, WIPF2, FURIN, ANKRD52, TTC9, MED12L, SH3BP5L, ADGRG1,
DCX, ZHX3, MMP16, E2F2, CREBRF, CLMN, NHLRC4, NDOR1, AIF1L, FMNL3, NFIX, FAM227A, MARCHF3, ESS2, STX17, MEGF6, FOXP4, NECTIN1, CYB561D1, ZDHHC9, RORA

Link: http://www.targetscan.org/cgi-bin/targetscan/vert_70/targetscan.cgi?mirg=hsa-miR-4690-3p
